GO term: lipid droplet organization
Species: Drosophila melanogaster
Database: Gene Ontology annotations
Description: A process that is carried out at the cellular level which results in the assembly, arrangement of constituent parts, or disassembly of a lipid particle.
Identifier: GO:0034389
Synonyms: adiposome organization; lipid body organization; lipid particle organisation; lipid particle organization
Parent terms: is a organelle organization
Child terms with annotated genes: lipid droplet formation (8)
Aspect: biological process
Evidence codes: IBA biological aspect of ancestor; IEA electronic annotation; IMP mutant phenotype; ISS sequence or structural similarity

Genes annotated directly (12):
- Erk7 (Extracellularly regulated kinase 7): involved in, IMP PMID:21847093
- Marf (Mitochondrial assembly regulatory factor): involved in, IMP PMID:25313867
- Lsd-2 (Lipid storage droplet-2): involved in, IMP PMID:31422916
- Rab18 (Rab18): involved in, IBA
- Rab3GAP1 (RAB3 GTPase activating protein subunit 1): involved in, ISS
- sturkopf (sturkopf): involved in, IMP PMID:23525007; IBA; IEA
- Gpat4 (Glycerol-3-phosphate acyltransferase 4): involved in, IMP PMID:30208321
- Seipin (seipin): involved in, IBA
- Fitm (Fat storage inducing transmembrane protein): involved in, IMP PMID:28067622; IEA
- Dgat2 (Diacylglycerol O-acyltransferase 2): involved in, IMP PMID:30208321
- Lsd-1 (Lipid storage droplet-1): involved in, IMP PMID:21035762; IMP PMID:30208321; IMP PMID:31422916
- Pkc98E (Protein C kinase 98E): involved in, IMP PMID:21847093

Further genes annotated to more specific terms (5):
- Cds (CDP-diacylglycerol synthase)
- Ldaf1 (Lipid droplet assembly factor 1)
- mir-210 (mir-210 stem loop)
- SREBP (Sterol regulatory element binding protein)
- Rdh1 (Retinol dehydrogenase 1)
